# Infection by Strongyloides stercoralis

Organism: Homo sapiens
Source: DisGeNET, all sources
Class: Disease or Syndrome

Score below 0.1, mostly text-mined (7):
- CBLIF (cobalamin binding intrinsic factor)
- HLA-B (major histocompatibility complex, class I, B)
- MMP1 (matrix metallopeptidase 1)
- MT-CO1 (mitochondrially encoded cytochrome c oxidase I)
- IL37 (interleukin 37)
- IL17D (interleukin 17D)
- IL27 (interleukin 27)

UMLS: C0277302
